# cerebellar ataxia type 42

Organism: Caenorhabditis elegans
Source: Alliance of Genome Resources disease annotations
Evidence codes: IEA electronic annotation

An autosomal dominant cerebellar ataxia characterized by gait instability, dysarthria, nystagmus, and saccadic pursuits with variable age of onset and severity and slow progression that has material basis in heterozygous mutation of the CACNA1G gene on chromosome 17q21.

Associated genes (1):
- cca-1 (Voltage-dependent T-type calcium channel subunit alpha): implicated via orthology, IEA based on CACNA1G (Hsa), Cacna1g (Mmu)

Identifier: DOID:0111742
Synonyms: CACNA1G-RELATED DISORDERS; SCA42; spinocerebellar ataxia 42; SPINOCEREBELLAR ATAXIA TYPE 42
Parent terms: is a autosomal dominant cerebellar ataxia
